Set: FGFR1
Species: Homo sapiens
Database: Enrichr library BioPlex 2017
Set type: proteins that physically interact with the named protein or belong to its complex
Resource: http://bioplex.hms.harvard.edu/

Genes (28):
- ARMH4 (armadillo like helical domain containing 4)
- EVI2A (ecotropic viral integration site 2A)
- CD79B (CD79b molecule)
- TGFBR2 (transforming growth factor beta receptor 2)
- TPCN2 (two pore segment channel 2)
- GOLGA7B (golgin A7 family member B)
- CDC50B (cell division cycle 50 P4-ATPase accessory subunit B)
- RUSF1 (RUS family member 1)
- CD44 (CD44 molecule (IN blood group))
- GINM1 (glycosylated integral membrane protein 1)
- LRRN2 (leucine rich repeat neuronal 2)
- HEPACAM2 (HEPACAM family member 2)
- SAXO5 (stabilizer of axonemal microtubules 5)
- SLC1A1 (solute carrier family 1 member 1)
- FCGRT (Fc gamma receptor and transporter)
- TNFRSF10B (TNF receptor superfamily member 10b)
- GAD1 (glutamate decarboxylase 1)
- FGFR2 (fibroblast growth factor receptor 2)
- SCN3B (sodium voltage-gated channel beta subunit 3)
- TSPAN3 (tetraspanin 3)
- LITAF (lipopolysaccharide induced TNF factor)
- MANSC1 (MANSC domain containing 1)
- RAET1E (retinoic acid early transcript 1E)
- FAM8A1 (family with sequence similarity 8 member A1)
- IL27RA (interleukin 27 receptor subunit alpha)
- IFNGR1 (interferon gamma receptor 1)
- MREG (melanoregulin)
- ZDHHC11 (zDHHC palmitoyltransferase 11)
